Gene list: ihh
Organism: Homo sapiens
Source: Harmonizome dataset GeneRIF Biological Term Annotations
Set type: biological term
Association: gene-biological term associations from literature-supported statements describing functions of genes
Measurement: association by literature curation
indian hedgehog. This gene encodes a member of the hedgehog family of secreted signaling molecules. Hedgehog proteins are essential regulators of a variety of developmental processes including growth, patterning and morphogenesis. The encoded protein specifically plays a role in bone growth an differentiation. Mutations in this gene are the cause of brachydactyly type A1 which is characterized by shortening or malformation of the phalanges. Mutations in this gene are also the cause of acrocapitofemoral dysplasia. [provided by RefSeq, Feb 2010] (NCBI Entrez Gene Database, 3549)

Genes (14):
BMP4 BMP7 CTNNB1 GATA4 GATA6 GNRH1 GNRHR IHH PROK2 PROKR2 PTHLH SHH TAC3 TACR3
